Transcription factor: TFAP2C (transcription factor AP-2 gamma) (part 9 of 11)
Species: Homo sapiens
Database: UniBind robust binding sites
Method: ChIP-seq peaks with a well-placed motif match, within 1000 bases of a transcription start site; from most of the collection's experiments

Genes with a site, most supported first, continued:
ENSG00000289992, ZWILCH, RPL4, SMASR, PAQR5-DT, AC027237.4, ENSG00000235420, ENSG00000260173, LOXL1, CCDC33, ENSG00000286696, ENSG00000260165, PSTPIP1, AC090181.2, ENSG00000290664, ENSG00000259562, PSMA4, ENSG00000259493, ENSG00000259642, AC015871.4, ENSG00000279719, MESD, LOC128071545, RPS17, ENSG00000278013,
ENSG00000284803, RAMAC, ENSG00000260608, ENSG00000291028, ENSG00000176700, MRPS11, MRPL46, WDR93, PEX11A, ZNF710-AS1, PRC1-AS1, LOC124903615, AC108457.1, ENSG00000257060, ENSG00000258785, MIR1469, SCDAL, AC015660.5, ENSG00000259579, ENSG00000279588, AC015712.7, AC019254.1, ENSG00000278995, HBA1, ENSG00000290010,
ENSG00000286901, DECR2, AL023881.1, MIR3176, ENSG00000261691, PRR35, ENSG00000279255, CCDC78, PRSS29P, CCDC154, AL031600.3, AL133297.1, LOC105371046, NME3, ENSG00000255513, AC005606.1, PKD1-AS1, AC009065.5, PKD1, MIR3180-5, TRAF7, SNHG19, BRICD5, AC009065.7, PRSS27,
ENSG00000289222, RNU1-125P, ZNF205, AC108134.2, AC012676.1, ENSG00000285952, ENSG00000260338, CIITA, AC007220.2, RMI2, LOC124900380, APOLTP, SNX29, NPIPB2, ENSG00000260488, ENSG00000175604, LINC02130, MYH11, ABCC1, AC009152.6, TMC5-AS1, SALL4P3, HS3ST2, LOC112268176, AC008870.3,
AC012317.1, ENSG00000279756, LOC105371143, ENSG00000262587, LCMT1P1, LCMT1-AS2, LOC102723536, LOC100128079, SULT1A2, AC145285.3, AC009093.4, ENSG00000290680, AC009133.3, ENSG00000280607, TAOK2, DOC2A, ENSG00000260678, CTF2P, ITGAM, AC026471.4, RARRES2P6, ENSG00000260341, AC018558.2, RNA5SP417, RNA5SP416,
RNA5SP418, ENSG00000260889, ENSG00000261369, ABCC12, ABCC11, LOC105371240, ENSG00000287469, AC027348.1, ENSG00000279842, RPL34P29, LINC02128, ENSG00000261047, LOC102723323, ENSG00000260057, ENSG00000234337, AC007491.1, IRX5, ENSG00000289307, ENSG00000259725, AC009102.2, MT4, MT1E, MT1A, MT1X, ENSG00000259827,
SLC12A3, SPMIP8, AC009107.1, AC040174.1, AC092138.2, FHOD1, ENSG00000262691, ZDHHC1, AC027682.4, PSMB10, DPEP3, AC126773.6, ENSG00000261395, ENSG00000279569, ZNF19, AC010547.2, CTRB2, CTRB1, MIR7854, SLC38A8, ADAD2, ADAD2-AS1, KCNG4, ENSG00000261471, ENSG00000279907,
ENSG00000279604, LINC02188, ENSG00000280419, KLHDC4, SLC7A5, PIEZO1-AS1, AC135782.3, LINC00304, RNU6-430P, DPEP1, PRDM7, AC133919.1, LINC02193, ENSG00000262708, AC087392.5, RILP, PRPF8, AC130343.2, ENSG00000279340, RAP1GAP2-AS1, P2RX5-TAX1BP3, ANKFY1, RN7SL774P, UBE2G1, AC127521.1,
AC118754.2, TM4SF5, VMO1, MIR6864, MIR6865, USP6, LOC124903903, FBXO39, ENSG00000279296, RNASEK-C17orf49, RPL7AP64, MIR324, ENSG00000279641, AC003688.2, TNFSF12, TNFSF12-TNFSF13, ALOX12B, MIR4314, MIR6883, AC005548.1, LOC124903931, TRIM16, LOC105371559, SNORD49A, ENSG00000128438,
AC055811.3, SMCR5, MIR33B, MIR6777, DRC3, ENSG00000280198, FOXO3B, ZNF286B, ENSG00000262074, AC007952.4, SNORD3D, ENSG00000266885, ENSG00000265453, NOS2, AC061975.1, ENSG00000264029, RPL23A, SNORD42B, LOC101927018, PHF12, AC104564.2, NSRP1, AC104984.2, hsa-mir-423, MIR423,
MIR3184, TBC1D29P, RPS17P3, ENSG00000264148, RNU6ATAC7P, ENSG00000264164, ENSG00000265574, ENSG00000287506, TMEM132E, ENSG00000264174, ENSG00000267648, MMP28, ZNHIT3, MRM1, AC243830.2, LHX1-DT, HNF1B, CWC25, FBXO47, AC006441.4, RDM1P5, STAC2, TCAP, ENSG00000264663, MIR6884,
ENSG00000279199, TNS4, ENSG00000291165, ENSG00000278954, FKBP10, AC125257.2, CAVIN1, HMGB3P27, ATP5MGP7, AC100793.2, RNU6-287P, RNU6-1137P, WHSC1L2P, FAM215A, ASB16, ATXN7L3-AS1, AC003043.1, KIF18B, ENSG00000267334, LINC02210, LINC02210-CRHR1, KANSL1, KANSL1-AS1, ARL17A, ITGB3,
ENSG00000259753, AC018521.3, ENSG00000263798, AC018521.2, AC004477.2, HOXB1, HOXB4, HOXB5, MIR196A1, ENSG00000251550, ENSG00000279036, SLC35B1, PPP1R9B, CHAD, NME1-NME2, NME1, TMEM100, ENSG00000229590, TSPOAP1-AS1, MIR142HG, LOC124904154, RAD51C, TEX14, IGBP1C, AC025048.1,
SCARNA20, ENSG00000213228, ENSG00000266943, LINC01999, ENSG00000279713, ENSG00000125695, CD79B, PECAM1, ENSG00000265982, RNU6-928P, AC006947.1, ENSG00000279361, PRO1804, MAP2K6, SOX9, SDK2-AS1, RPL38, GPR142, RNA5SP448, CD300A, ENSG00000236770, FBF1, AC015802.3, AC015802.5, SNORD1C,
LOC112268198, TMC8, TMEM235, ENSG00000267676, LOC124900399, CANT1, ENSG00000262772, ENSG00000290024, AC127496.3, ENSG00000289913, MIR4740, MIR6786, GCGR, GPS1, RFNG, ENSG00000278964, ENSG00000288807, MIR8078, ROCK1P1, ENSG00000265179, ENSG00000264189, AP001025.1, LINC01895, DLGAP1-AS3, AP005202.1,
LAMA1, AP005271.1, ENSG00000267773, LOC107985122, ANKRD62, AP005264.4, AP001198.2, ENSG00000267239, AP002439.1, MC5R, ENSG00000267150, ENSG00000263748, AC106037.2, AC106037.3, AC023983.1, AQP4, CHST9, CDH2-AS1, TTR, ENSG00000280406, RPRD1A, MIR4319, ENSG00000267101, SLC14A2, RNA5SP456,
SMUG1P1, CFAP53, SKA1, TCF4-AS1, LOC105372126, AC090409.1, AC064801.1, LINC01538, CCDC102B, DOK6, AC090398.1, AC009704.3, PTGR3, TSHZ1, AC012101.1, AC093330.3, AC091027.3, ENSG00000263146, SALL3, ENSG00000286186, ENSG00000267409, PARD6G-AS1, MADCAM1, AZU1, POLR2E,
ENSG00000288704, CIRBP-AS1, AC012615.2, MIR1909, LOC100288123, KLF16, CSNK1G2-AS1, ENSG00000275468, MIR4321, JSRP1, RNU6-993P, S1PR4, ENSG00000289471, SMIM24, GIPC3, RAX2, EEF2, ENSG00000267980, ENSG00000280239, LOC105372253, PRR22, FUT3, ACER1, PSPN, KHSRP,
VAV1, NFILZ, MUC16, ENSG00000267332, ENSG00000267154, ZNF559, ZNF559-ZNF177, ENSG00000196605, COL5A3, MIR6886, TSPAN16, ECSIT, ELOF1, ZNF69, ZNF136, RTBDN-AS1, SYCE2, MIR5695, STX10, PODNL1, ENSG00000267147, PTGER1, CASP14, ENSG00000279716, PGLYRP2,
CYP4F22, CYP4F3, ENSG00000267609, SLC35E1, LOC105372295, ENSG00000279748, USHBP1, BABAM1, ENSG00000269307, AC010319.5, ENSG00000241464, AC010335.1, GDF1, CERS1, NCAN, ENSG00000280282, AC092067.1, ENSG00000259242, ZNF506, ENSG00000267581, ENSG00000240673, ENSG00000289297, ZNF430, ZNF493, AC123912.4,
ENSG00000268823, ZNF91, POP4, ZNF536, TSHZ3, ENSG00000267245, GPATCH1, AC008738.7, SLC7A10, GPI, ENSG00000269811, ENSG00000279971, ENSG00000221857, AC002128.1, ENSG00000288942, MAG, LINC01531, GAPDHS, UPK1A, ENSG00000267786, ZNF585A, AC011479.4, AC005789.1, CCER2, ENSG00000269547,
AC010605.1, PAK4, ENSG00000213926, IFNL1, LRFN1, ZNF780B, AC118344.1, SNRPA, MIA, RN7SL718P, DMAC2, ENSG00000268034, MIR6797, GRIK5, LIPE, CADM4, LYPD5, AC006213.2, ENSG00000267191, ZNF45, ZNF222, ENSG00000267022, ENSG00000267144, ZNF223, ZNF235,
ENSG00000288773, AC011481.1, TRAPPC6A, IGFL1P2, ENSG00000291298, RN7SL322P, ENSG00000278999, AC011466.1, SULT2B1, SEC1P, TULP2, CGB7, HRC, SLC17A7, ALDH16A1, FLT3LG, ENSG00000273189, CPT1C, MED25, ENSG00000269565, SNORD88A, KLK1, KLK15, ENSG00000228674, KLK5,
KLK10, AC063977.6, SIGLECL1, VSIG10L, CLDND2, C19orf84, SIGLEC10, SPACA6, ZNF649, ZNF614, ENSG00000268015, ZNF528, ZNF528-AS1, AC022150.2, ZNF611, ZNF702P, ERVV-2, PRKCG, PRPF31, TFPT, ENSG00000224579, LENG9, DNAAF3-AS1, ENSG00000267110, ENSG00000276570,
MIR6802, SBK3, EPN1, AC008735.2, LINC01864, EDDM13, ZNF582, ZNF582-DT, ZNF470, ZNF470-DT, ZNF71, ZIM2-AS1, PEG3, MIMT1, ZIM2, ZNF772, ENSG00000268163, ENSG00000268266, ZNF530, ZNF154, ZNF671, ZNF586, ENSG00000288830, LINC01875, AC092159.3,
ENSG00000223751, LOC112268411, ENSG00000243491, AC104794.4, MIR4261, AC092687.2, RNU7-176P, AC099344.2, RNA5SP85, ENSG00000239899, LOC100506405, MIR3681HG, RN7SL104P, AC010745.4, AC098828.2, RNA5SP86, AC012065.4, AC009242.1, AC015977.2, CENPA, AGBL5, TRIM54, ENSG00000277035, FOSL2-AS1, ENSG00000280154,
ENSG00000230118, XDH, LINC01946, SPAST, LOC100271832, AC007378.1, ARL14EPP1, SULT6B1, CEBPZOS, ENSG00000235848, AC009229.1, ENSG00000271443, PKDCC, KCNG3, LINC02590, ENSG00000277311, AC093833.1, SRBD1, ENSG00000228481, LINC02583, LOC124906002, ENSG00000284608, CHAC2, ERLEC1, GPR75,
LOC100129434, FANCL, AC007250.1, EHBP1-AS1, AC007880.1, VTRNA2-2P, MEIS1, MEIS1-AS2, ETAA1, C1D, SNRPG, ENSG00000277764, ATP6V1B1, ATP6V1B1-AS1, AC007881.2, CYP26B1, EGR4, RNU6-111P, NAT8, AC092653.1, NECAP1P2, HK2-DT, AC106874.1, LINC01964, RN7SL113P,
VAMP5, RNU1-38P, POLR1A, PTCD3, MIR4779, LOC100419917, FOXI3, IGKV6D-41, RN7SL575P, ENSG00000287362, ADRA2B, C2orf92, ENSG00000270699, AC092168.1, BBIP1P1, LOC105373514, LOC124900520, POU3F3, SULT1C4, BUB1, LOC105373554, ACOXL-AS1, ENSG00000227992, MIR4435-2, ZC3H8,
ENSG00000225398, ENSG00000226856, SCTR, AC012363.1, GLI2, ENSG00000279721, ENSG00000286481, WDR33, UGGT1, ENSG00000289982, HS6ST1, ENSG00000291116, RAB6C, RAB6C-AS1, GPR148, AMER3, LOC124907890, LINC03124, CDRT15P3, ENSG00000228098, LCT-AS1, LRP1B, ENSG00000231079, AC105402.4, RNU6-601P,
AC096589.1, AC008063.2, DHRS9, UBE2V1P6, LRP2, ENSG00000289413, DLX2, DLX2-DT, RPL5P7, CIRSR, SCRN3, ENSG00000223777, IFT70A, ENSG00000213126, NEUROD1, DUSP19, FSIP2, ENSG00000226747, ZSWIM2, ENSG00000213601, AC013439.2, ENSG00000276828, STAT1, ENSG00000233766, AC010983.1,
ENSG00000203435, GTF3C3, FTCDNL1, ENSG00000291279, SUMO1, LOC729532, CD28, RNU6-664P, ENSG00000213082, ERBB4, AC012462.2, MIR6809, ENSG00000291236, CXCR1, GPBAR1, CYP27A1, MIR9500, CDK5R2, IHH, TUBA4B, AP1S3, MIR4439, RNU6-964P, ENSG00000230385, ARMC9,
MIR4777, MIR1244-1, ENSG00000275157, ALPI, GIGYF2, SCARNA6, TRPM8, ACKR3, COL6A3, MIR6811, MIR4269, LOC124906196, ENSG00000219159, UICLM, AC114730.2, ENSG00000233806, TCF15, SLC52A3, ANGPT4, RSPO4, C20orf202, SDCBP2-AS1, SIRPB3P, ENSG00000232528, UBOX5-AS1,
ITPA, ENSG00000289494, SIGLEC1, SHLD1, ANKEF1, AL158042.1, ENSG00000230990, FLRT3, ENSAP1, RNU2-56P, SEC23B, SLC24A3, SLC24A3-AS1, LOC105372558, NKX2-2, PAX1, ENSG00000230400, LOC124904963, CST11, CST13P, CST2, ENSG00000236168, RNU1-23P, CST7, AL121772.3,
ENSG00000236542, ABALON, FOXS1, AL121583.1, AL034550.1, BPIFB9P, CDK5RAP1, ENSG00000288878, XPOTP1, PROCR, MIR1289-1, FER1L4, MTCL2, AL359555.2, ADIG, ENSG00000289012, ARHGAP40, RN7SL615P, PTPRT, Z98752.1, MIR3646, ENSG00000283142, LOC101929863, ENSG00000233352, EPPIN,
ENSG00000235525, AL354813.1, LINC01523, ENSG00000237423, ENSG00000286179, LINC00494, SNORD12, SNORD12B, ENSG00000277967, ENSG00000231715, RPL29P35, TSHZ2, ENSG00000235415, ENSG00000287886, ENSG00000241721, MIR4756, RNU6-1146P, LINC01711, GNAS-AS1, PHACTR3, CDH4, AL365229.1, ENSG00000275437, MIR1-1HG, AL096828.1,
AL096828.3, ENSG00000226390, ENSG00000231208, C20orf204, RNA5SP488, RBMX2P1, AP001172.2, RN7SL163P, ENSG00000230198, MIR155, RNU6-123P, AP001439.1, USP16, AF129075.2, GRIK1-AS3, AP000254.2, DNAJC28, LINC01426, ENSG00000230212, ENSG00000215734, KCNJ6, ENSG00000223608, ENSG00000288266, ENSG00000227406, PCP4,
ENSG00000289322, RNA5SP492, TFF2, TFF1, UBASH3A, ENSG00000237864, ENSG00000288593, ENSG00000274225, ENSG00000228709, KRTAP10-3, PICSAR, BX322559.1, AJ239328.1, SPATC1L, ENSG00000228404, LOC128092249, AP000547.3, TPTEP1, ENSG00000290931, ENSG00000231004, PI4KAP1, MIR3618, MIR1286, ENSG00000276427, AP000553.9,
ENSG00000253242, ENSG00000227710, IGLVI-42, ZNF280A, IGLV3-19, LOC124905170, BCRP8, ENSG00000234928, IGLL1, LRRC75B, ENSG00000237601, AL008721.2, ENSG00000277941, C22orf31, CABP7, CABP7-DT, AC004882.3, ASCC2, ENSG00000289888, ENSG00000248751, TCN2, PLA2G3, RTCB, LARGE-AS1, ENSG00000232081,
Z82196.1, LINC01399, ENSG00000288777, Z95114.2, APOL2, AL022313.4, Z82185.1, CSF2RBP1, ENSG00000231467, CYTH4, H1-0, POLR2F, C22orf23, AL022322.1, BAIAP2L2, AL021707.8, MGAT3, MIURF, GRAP2, ENSG00000229999, MCHR1, ENSG00000235513, SHISA8, SMIM45, NDUFA6,
NDUFA6-DT, AL031595.2, SHISAL1, ENSG00000289160, AL121672.1, ENSG00000197182, MIRLET7A3, PKDREJ, ENSG00000213279, Z97192.3, ENSG00000288834, ENSG00000226954, CR559946.1, AC000050.1, CRBN, CPNE9, GHRLOS, MIR885, SLC6A1, LOC102723663, MKRN2OS, AC093496.1, LINC02011, LRRC3B, ENSG00000225386,
ENSG00000224237, NEK10, AC099535.2, ENSG00000223968, ENSG00000272282, AC112211.1, SUSD5, RNU6-243P, DCLK3, ENSG00000284669, LOC105377035, CX3CR1, AC099332.1, ZNF619, AC099541.1, CCK, CCDC13, GASK1A, ENSG00000236869, CXCR6, MIR4443, CCDC51, TMA7, MIR6823, UCN2,
UQCRC1, ENSG00000228350, C3orf62, RNF123, MST1, AMIGO3, MIR6872, HYAL1, DOCK3, MIR4787, IQCF6, IQCF5-AS1, TWF2, ENSG00000242797, ENSG00000243696, MUSTN1, RFT1, ERC2-IT1, CCDC66, PDHB, FEZF2, THOC7-AS1, ENSG00000239926, ADAMTS9-AS1, ADAMTS9,
MAGI1-AS1, TAFA4, LOC105377155, ENSG00000163602, GXYLT2, ENSG00000242911, EPHA6, ENSG00000285635, AC069222.1, CEP97, ENSG00000241754, HHLA2, RNU6-1236P, ENSG00000240766, MIR567, LOLI1, LINC02044, SPICE1, ENSG00000285943, LOC105374058, TMEM39A, PLA1A, RPL10P7, NDUFB4, RABL3,
GTF2E1, CASR, WDR5B, ENSG00000288806, ENSG00000280042, LOC105374312, ENSG00000284660, CHST13, LINC01471, GP9, ISY1, ISY1-RAB43, ENSG00000288996, ENSG00000241673, LOC124906284, ENSG00000249846, AC097105.1, BCL2L12P1, ACKR4, BFSP2-AS1, AC007159.1, ESYT3, MRPS22, ENSG00000288585, RASA2-IT1,
ENSG00000242390, PLSCR2, TM4SF1, ENSG00000289086, AC078816.1, GPR87, IGSF10, TMEM14EP, ARHGEF26, ARHGEF26-AS1, DHX36, ENSG00000248772, AC104472.1, SHOX2, MLF1, MLF1-DT, IFT80, AC112770.1, AC026353.1, AC007849.1, ENSG00000244039, RPL22L1, NLGN1, AC026355.3, KCNMB2,
AC092953.2, ENSG00000233576, DVL3, ECE2, ENSG00000288576, LINC02043, BCL6, AC068295.1, GMNC, UTS2B, FGF12-AS1, ATP13A4, ENSG00000232874, LSG1, FAM43A, RNU6-25P, ENSG00000229325, AC233280.1, ENSG00000290762, ENSG00000260261, TM4SF19, ENSG00000273331, ZDHHC1P1, NRROS, ENSG00000288990,
ENSG00000289828, AC024560.1, AC024560.5, ZNF876P, PIGG, ENSG00000242686, AC139887.5, RNF212-DT, NKX1-1, AL645924.1, RNU6-204P, MSANTD1, ENSG00000248840, HGFAC, ENSG00000286900, ENSG00000284727, ENSG00000290888, TMEM128, ENSG00000289032, AC113615.1, ENSG00000288588, RNA5SP152, NKX3-2, TAPT1-AS1, ZEB2P1,
SLIT2, ENSG00000248343, AC079772.1, AC110790.1, DTHD1, ENSG00000288073, AC098680.2, RNA5SP158, AC108050.1, ENSG00000285454, GNPDA2, CORIN, ENSG00000251334, CWH43, RNU6-410P, SRD5A3, ENSG00000288695, AASDH, ENSG00000269921, SPMAP2L, AC105390.1, LINC02380, SLC4A4, PF4V1, CXCL2,
ENSG00000289241, MTHFD2L, AC093677.2, ENSG00000249942, CCDC158, AC107072.1, ENSG00000233860, AC092674.1, LOC101928893, AC112253.1, PRKG2-AS1, THAP9, THAP9-AS1, DMP1-AS1, SNCA-AS1, SMARCAD1, SMARCAD1-DT, AC096585.1, ADH5, LAMTOR3, ENSG00000248740, CXXC4, INTS12, ENSG00000250740, PAPSS1,
OSTC, TUBB8P3, NEUROG2-AS1, AC106864.1, ANK2, METTL14, METTL14-DT, MAD2L1, ENSG00000250938, ENSG00000250458, LOC101927259, AC078850.2, SERF1AP1, ENSG00000280352, MAML3, NOAZFP, MIR3139, HHIP-AS1, POU4F2, RNU7-194P, LRAT, ENSG00000250398, LOC105377503, ENSG00000279703, ENSG00000287226,
FSTL5, LOC391713, TRIM75, GALNTL6, ENSG00000290017, SAP30-DT, VEGFC, AC092673.1, LINC02509, AGA-DT, AC114798.1, WWC2-AS1, ENSG00000213434, AC099343.2, ENSG00000248517, ENSG00000279460, HELT, AC093824.2, TRIML2, CLPTM1L, ENSG00000286388, AC091849.2, AC025183.3, AC106799.1, LINC01018,
ENSG00000279698, SEMA5A, SNHG18, LINC02112, ENSG00000279450, ENSG00000248145, ENSG00000287581, LOC100533667, ENSG00000162685, ENSG00000226400, ENSG00000277878, AC022447.6, TPT1P5, ENSG00000251062, AC034223.1, RXFP3, ENSG00000271874, KRT18P31, AC034226.1, EGFLAM-AS1, PLCXD3, CCDC152, ENSG00000251131, MTREX, DHX29,
ANKRD55-AS1, ENSG00000248727, ENSG00000225940, LNCBRM, PART1, ENSG00000273701, ENSG00000275634, AC008877.1, ADAMTS6, TRIM23, TRAPPC13, SHLD3, AC093248.1, CCNB1, AC010273.2, ENSG00000242602, TMEM171, ENSG00000247993, ENSG00000289535, ANKRD31, ENSG00000254310, ENSG00000250330, LOC124901013, ENSG00000250258, RPS23,
RPL10AP9, ENSG00000250156, NR2F1-AS1, NR2F1, ENSG00000250362, PCSK1, YTHDF1P1, RGMB-AS1, AC024587.2, RN7SKP122, ENSG00000271849, EPB41L4A-AS3, AC093295.1, PRR16, ZNF608, AC109464.1, AC109464.2, ENSG00000251680, MEIKIN, ENSG00000231585, ENSG00000281938, ENSG00000280104, ENSG00000164616, GFRA3, ENSG00000271196,
PAIP2, ECSCR, ENSG00000279686, AC008667.1, IGIP, IK, NDUFA2, MIR3655, HARS2, HARS1, PCDHB3, DELE1, AC005740.4, TCERG1, JAKMIP2-AS1, ENSG00000247199, PCYOX1L, ENSG00000253618, MIR145, PDGFRB, SYNPO-AS2, ZNF300, LOC100420127, LOC105378231, AC011374.1,
SPARC, LINC01933, LINC01470, MIR378H, AC008676.1, NIPAL4, ENSG00000285868, AC025437.4, AC025437.5, SLU7, PTTG1, TENM2, MIR3912, SH3PXD2B, LOC101928093, ENSG00000289170, RNA5SP200, ENSG00000250256, ARL2BPP6, AC091393.2, AC139493.2, AC113391.1, ZNF454, ENSG00000250999, CBY3,
MRNIP, MRNIP-DT, BTNL9, FOXO1B, IRF4, AL033381.3, FOXC1, MIR4645, LINC02525, AL445309.1, ENSG00000219992, RPS25P7, FARS2-AS1, ENSG00000219993, BMP6, AL358777.1, NEDD9, ENSG00000233656, LOC124900221, AL022724.2, AL157373.2, EDN1, CD83, ENSG00000217078, ENSG00000216364,
ENSG00000218976, ENSG00000260455, NGRNP4, DCDC2, AL133268.3, RNU6-987P, SCGN, ENSG00000290217, H1-1, H4C2, H2BC5, H2BC7, H3C5P, H4C6, BTN3A1, LOC105374988, ENSG00000290009, AL031118.1, H3C10, H4C11, H3C11, H2BC17, H2AC17, ENSG00000225173, ENSG00000224157,
ENSG00000204709, HLA-A, ENSG00000227766, PPP1R11, AL662873.1, ENSG00000288805, LINC02569, MDC1, PSORS1C2, TCF19, HLA-C, ENSG00000288813, ATP6V1G2-DDX39B, NFKBIL1, ATP6V1G2, LTA, ENSG00000289406, TNF, SNORD48, SNHG32, EHMT2-AS1, SKIC2, NELFE, MIR6833, PBX2,
HLA-DRB6, MIR219A1, RING1, ENSG00000288751, VPS52, RPS18, RGL2, SYNGAP1, ENSG00000204188, LINC01016, SMIM29, SMIM29-AS1, ENSG00000224666, PPIL1, LOC124901525, ENSG00000218986, LOC105375050, ENSG00000237947, LINC01276, ATP6V0CP3, AL136304.1, SLC22A7, CAPN11, MIR4647, MIR4642,
ENSG00000261080, ENSG00000236164, HCRTR2, LOC124900229, RIMS1, DDX43, OOEP, HMGN3-AS1, ENSG00000235357, ENSG00000286875, ENSG00000280232, RPL7P29, RNGTT, ENSG00000289931, UBE2J1, ENSG00000226455, MMS22L, MIR2113HG, ENSG00000283010, COQ3, PNISR, ENSG00000228506, SIM1, RNU6-897P, ENSG00000276620,
METTL24, RNU6-960P, LOC124901497, GOPC, CLVS2, AL591428.1, HDDC2, LINC02523, HINT3, ENPP1, LOC100421775, TAAR5, ENSG00000213122, TARID, ENSG00000216753, ENSG00000290029, SLC35D3, ENSG00000230533, AL450344.3, ENSG00000217372, MIR4466, ENSG00000218596, SERAC1, GTF2H5, OSTCP1,
SLC22A2, ENSG00000287656, ENSG00000292246, DKFZp451B082, AL133538.1, C6orf118, LOC107986669, ENSG00000216966, AL611929.1, AL606970.1, AL354892.2, LOC102724511, LOC105378153, FAM157D, AC093627.3, CYP2W1, LOC105375303, AC074389.3, ELFN1-AS1, AC104129.1, MIR4656, PAPOLB, LINC02983, ENSG00000235944, ENSG00000291099,
SNORA80D, CCZ1B, ENSG00000244167, ENSG00000236414, PHF14, MEOX2, ENSG00000223867, AC006482.1, MIR3146, MACC1-OT1, MACC1, GIRGL, SNORD93, RPL12P10, ENSG00000226329, CYCS, LOC100506236, RPL7AP38, HOXA6, HOXA10-HOXA9, HOXA11, HOXA11-AS, ENSG00000273961, ENSG00000278334, ENSG00000277553,
CHN2, AC004593.2, ENSG00000223813, FKBP14, ENSG00000250424, SNX2P2, AC008080.3, AC009531.1, AC083864.1, MARK2P7, TRGJP, TARP, ENSG00000226212, TRGV5P, TRGV5, TRGV1, VPS41, YAE1-DT, YAE1, RNU7-35P, ENSG00000239556, YKT6, AC013436.1, MYO1G, AC073325.1,
SYSRN, AC023669.1, LINC01447, LOC124901632, AC004830.2, AC099681.2, ZNF713, ENSG00000249773, NUPR2, ENSG00000270957, SAPCD2P4, ENSG00000227397, ENSG00000227910, ZNF727, ENSG00000285544, ENSG00000224458, MTDHP1, AC073210.3, ENSG00000289108, ZNF92, CRCP, ENSG00000290090, ENSG00000177418, ENSG00000271064, ENSG00000225209,
LOC105375344, PMS2P7, STAG3L3, NSUN5, ENSG00000225969, GTF2IRD2, LINC03009, MAGI2-AS3, MAGI2, SEMA3A, RPL7P30, ZNF804B, TEX47, DPY19L2P4, FAM237B, AC002458.1, LRRD1, ERVW-1, CALCR, ENSG00000231170, PDK4, DYNC1I1, MIR591, AC093799.1, CYP3A43,
GJC3, AC004522.3, AZGP1, STAG3L5P, ZCWPW1, AC092849.2, SAP25, MOGAT3, CLDN15, ENSG00000278683, MIR4285, AC073517.1, SLC26A5, SLC26A5-AS1, ORC5, ENSG00000271482, LOC105375440, MIR6132, ING3, RPL18P4, SLC13A1, LOC105375483, ENSG00000289434, ENSG00000241493, TNPO3,
TPI1P2, MIR96, MIR183, AC084864.1, ENSG00000277269, AC009365.4, SLC35B4, AKR1B10, STRA8, STMP1, IFT56, RN7SL771P, TRBV5-1, TRPV6, ENSG00000272619, ENSG00000274127, ENSG00000286171, AC073140.2, RNY1, GHET1, LOC101928733, LOC128092247, SMARCD3, PRKAG2-AS2, HTR5A,
ENSG00000228806, ENSG00000274637, AC099552.5, LOC105375587, ENSG00000218672, AC006357.1, MNX1-AS2, AC004975.2, ENSG00000225365, MIR5707, DLGAP2, AF067845.5, AF067845.4, DEFB1, LINC02950, PRSS55, SOX7, ENSG00000227203, ENSG00000255144, LOC729732, ENSG00000284613, C8orf48, ENSG00000279271, ENSG00000280453, PDGFRL,
NAT1, LOC100128993, ENSG00000273484, C8orf58, TNFRSF10A, TNFRSF10A-DT, LOXL2-AS1, ENSG00000253390, ENSG00000253483, AF106564.1, NEFL, EPHX2, SCARA3, CCDC25, AC084262.1, DCTN6, DCTN6-DT, GTF2E2, MAK16, TTI2, AC137579.2, ENSG00000253570, AC016813.1, ZMAT4, NKX6-3,
POLB, ENSG00000253688, CLXN, ENSG00000286878, ENSG00000253810, MRPL15, SNORA1B, SDR16C5, FAM110B, TRIM55, MCMDC2, PREX2, C8orf34-AS1, LOC100288097, ENSG00000288966, ELOC, MIR5681A, MIR5681B, CRISPLD1, ENSG00000254023, ZFHX4-AS1, RNU6-1220P, AC009686.1, RN7SL107P, AC012533.1,
ENSG00000203413, LRRCC1, PSKH2, ENSG00000253394, RNA5SP273, ENSG00000254182, OTUD6B, OTUD6B-AS1, SLC26A7, FSBP, ENSG00000253528, AC068189.1, ENSG00000253468, RPL19P14, ENSG00000237704, ENSG00000253912, COX6C, AC105328.1, AP000424.2, MIR5680, ENSG00000253320, AC025370.1, ENSG00000288945, EMC2, ENSG00000241385,
EXT1, TAF2, AP005717.2, AC091563.1, ENSG00000253410, ENSG00000253227, PCAT2, LOC105375754, MIR1205, ENSG00000253507, RPL21P78, SLA, ENSG00000280326, AC011676.4, LINC01300, AC104417.2, LOC101928087, PSCA, SLURP1, LYNX1, LYNX1-SLURP2, LY6D, AC083841.2, LY6H, ZC3H3,
RN7SKP175, AC067930.8, MIR4664, AC234917.1, MIR6846, AC233992.1, ENSG00000271698, FOXH1, GPT, AC084125.4, ENSG00000290885, PGM5P3-AS1, ENSG00000284986, DMRT3, ENSG00000224836, AL137071.1, INSL6, AL354707.1, DMAC1, ENSG00000288556, ENSG00000289969, CER1, SLC24A2, AL158077.2, SNORA30B,
TUBB8P1, AL162388.2, RNA5SP281, LOC105376020, AQP3, RN7SKP114, TUBB4BP2, RPS8P9, ENSG00000232983, LOC100420114, ENSG00000279489, STOML2, SIT1, CA9, ENSG00000225639, AL450267.1, AL513165.1, ENSG00000291061, ENSG00000276868, ENSG00000232815, FRG1JP, CFAP95, CFAP95-DT, GNA14-AS1, RPS20P25,
RNU6-1035P, IDNK, LOC105376127, AL353752.2, LINC02843, MIR3153, MIR4290HG, ENSG00000236717, BARX1, BARX1-DT, MIR3074, MIR27B, MIR24-1, ENSG00000237212, ENSG00000270412, ENSG00000270982, GRIN3A, ENSG00000286536, ZNF462, RNA5SP293, AL358779.1, DNAJC25, DNAJC25-GNG10, ENSG00000233516, BRINP1,
MEGF9, TTLL11, ENSG00000225078, MIR7150, ENSG00000237336, ENSG00000231744, CFAP157, LOC124902280, AL360268.2, MIR199B, MIR3154, ENSG00000179082, LOC105376292, GPRACR, AL358781.1, AL160271.2, ENSG00000290769, LCN1P1, MYMK, ADAMTSL2, AL669970.2, LOC105376314, ENSG00000279935, AL390778.2, LINC02907,
SOHLH1, ENSG00000279813, CR392000.2, LNCEGFL7OS, ENSG00000273066, LCNL1, CLIC3, TOR4A, MIR602, ENSG00000290588, MT-ND3, MT-ND4, MT-CO3, MT-TG, MT-TR, MT-ND4L, ENSG00000185960, ARSL, MXRA5, ENSG00000285679, ANOS1, ENSG00000231619, ENSG00000291314, ENSG00000289959, TCEANC,
GLRA2, ZRSR2, PPEF1-AS1, CNKSR2, MBTPS2, MAGEB1, MAGEB16, ENSG00000231069, ENSG00000290955, LOC124905176, ENSG00000287223, NDP-AS1, DUSP21, SLC9A7, JADE3, RGN, NDUFB11, RBM10, UXT, UXT-AS1, CXXC1P1, ZNF81, EBP, ENSG00000286268, AC231533.1,
GLOD5, ERAS, SLC35A2, PIM2, SYP, EZHIP, NUDT11, LOC105377209, MIR6894, MPV17L2P1, AC233728.1, PFKFB1, AL139397.1, SPIN2B, AL022157.1, FAAH2, LINC01278, ENSG00000228158, LAS1L, MSN, ENSG00000226820, RPL31P63, IGBP1, P2RY4, ENSG00000213018,
ENSG00000223650, FTX, ENSG00000277922, MAGEE1, ATRX, ATP7A, ENSG00000248503, APOOL, POF1B, LOC107985643, ENSG00000235425, TIMM8A, ARMCX6, ARMCX5, ARMCX5-GPRASP2, BEX1, BEX3, CLDN2, PRPS1, LOC101928335, DCX, LUZP4, SLC6A14, WDR44, NKRF,
ENSG00000289864, ENSG00000225689, LOC105373334, UTP14A, RAB33A, ENSG00000225046, ENSG00000228450, CCDC160, ENSG00000223749, LINC00629, RPS7P12, SMIM10, ADGRG4, ENSG00000230079, LINC02931, KRT8P6, MAGEC3, MAGEC1, IDS, EOLA2, EOLA2-DT, VMA21, AF274853.1, NSDHL, CETN2,
PDZD4, ARHGAP4, RENBP, ENSG00000288258, MTCO3P12, MTATP8P1, MTATP6P1, AL645608.4, AL139287.1, ENSG00000272455, TMEM240, ENSG00000274481, ENSG00000269737, CDK11A, PRKCZ-DT, AL590822.2, AL589739.1, PANK4, ENSG00000289610, AL592464.2, MIR551A, TP73-AS2, AL365330.1, LINC01345, ENSG00000233304,
LINC01777, LINC01646, ENSG00000237728, EIF2S3P1, RNU1-7P, ENSG00000232912, AL357552.2, SLC2A5, TMEM274P, DFFA, TNFRSF8, RPL10P17, LOC124900427, AC254633.1, AL137802.1, LINC01783, RNU1-6P, MST1L, RNU1-5P, AL049569.1, PADI3, MIR3972, ACTL8, ENSG00000280222, MIR4695,
MIR1290, AKR7L, PLA2G2F, AL139254.3, CDA, LINC02596, ENSG00000285959, C1QB, ENSG00000229106, MIR378F, ENSG00000215905, ENSG00000230703, IL22RA1, RCAN3AS, AL031280.1, ENSG00000252190, LOC124900433, AL391650.2, CATSPER4, ENSG00000278572, ENSG00000224129, MIR1976, GPN2-AS1, RPL18AP5, ENSG00000289576,
RNU6-176P, SNORD99, SNORA61, AL009181.1, AL137857.1, MIR4420, ENSG00000232768, PEF1, ENSG00000235790, AC114488.3, MIR4254, AL136115.1, FAM167B, RN7SL122P, AC114489.1, RNA5SP42, AL139286.2, CSF3R, MIR3659, LINC01343, RHBDL2, NDUFS5, OXCT2P1, ENSG00000226745, MIR6734,
MED8, SZT2, ERI3, MIR5584, TMEM53, ARMH1, BEST4, MMACHC, CCDC163, RPL6P1, TSPAN1, LURAP1, RAD54L, EFCAB14-AS1, ENSG00000290081, PDZK1IP1, ENSG00000225762, FOXE3, ENSG00000271355, AL356289.1, ENSG00000215887, ENSG00000230585, LINC01562, SLC25A6P3, GAPDHP51,
ENSG00000230953, ENSG00000264834, ENSG00000265815, AL445183.1, ENSG00000235563, AC119428.2, MROH7, MROH7-TTC4, ENSG00000237453, AL603840.1, ENSG00000284686, RPL23AP85, LOC101926964, NFIA-AS1, LINC01739, AL162400.3, AL162400.1, RPSAP65, ENSG00000233877, RN7SL854P, PDE4B-AS1, C1orf141, ELOCP18, AL513166.1, LRRC53
